Kinase: PAK6 (p21 (RAC1) activated kinase 6)
Species: Homo sapiens
Database: KEA3, mentha library
Content: binding partners from mentha

Interacting proteins (28):
YWHAG, LRRK2, CDC42, ESR1, NEK6, RAC1, YWHAZ, TPD52L1, RHOV, LNX1, MAPK14, PAK4, YWHAE, SNX2, MDM2, PTPRD, AR, SEMA3B, YWHAQ, HSP90AB1, CDK1, APP, RHOJ, CDH1, LRRK1,
PKM, HSF2BP, HSP90AA1
